mRNA 3'-UTR binding
Candida albicans SC5314, Gene Ontology annotations

Binding to a 3' untranslated region of an mRNA molecule.

Identifier: GO:0003730
Synonyms: mRNA 3' UTR binding
Parent terms: is a mRNA binding
Child terms with annotated genes: mRNA 3'-UTR AU-rich region binding (5)
Aspect: molecular function
Evidence codes: IBA biological aspect of ancestor; IEA electronic annotation

Genes annotated directly (5):
- CAALFM_C103370WA (polyadenylate-binding protein): enables, IBA
- CAALFM_C403290WA (uncharacterized protein): enables, IEA; IBA
- CAALFM_C603380WA (uncharacterized protein): enables, IEA
- PRP24: enables, IBA
- PUF3 (mRNA-binding protein): enables, IBA

Further genes annotated to more specific terms (4):
CAALFM_C106540CA, CAALFM_C209160WA, RRP42, ZTA1
